EHLERS-DANLOS SYNDROME, KYPHOSCOLIOTIC TYPE, 2
Homo sapiens, DisGeNET, all sources

UMLS: C3281160
Class: Disease or Syndrome

Score 0.3 or more (1):
FKBP14

Score below 0.1, mostly text-mined (6):
ACADSB AUH DHCR7 HSD17B10 ACAD8 ROGDI
